microRNA set: IL6ST
Species: Homo sapiens
Database: miEAA, NPInter mature

microRNAs (186):
hsa-miR-1-3p, hsa-miR-106a-3p, hsa-miR-106b-3p, hsa-miR-10b-3p, hsa-miR-1185-5p, hsa-miR-1197, hsa-miR-1202, hsa-miR-1224-3p, hsa-miR-1236-3p, hsa-miR-1238-3p, hsa-miR-1243, hsa-miR-1252-5p, hsa-miR-1253, hsa-miR-125a-3p, hsa-miR-1260a, hsa-miR-1260b, hsa-miR-1263, hsa-miR-1264, hsa-miR-1269a, hsa-miR-1272, hsa-miR-1288-3p, hsa-miR-1297, hsa-miR-1299, hsa-miR-134-5p, hsa-miR-135a-5p,
hsa-miR-135b-3p, hsa-miR-136-3p, hsa-miR-138-2-3p, hsa-miR-141-3p, hsa-miR-142-3p, hsa-miR-146a-3p, hsa-miR-146b-3p, hsa-miR-147a, hsa-miR-148b-3p, hsa-miR-152-3p, hsa-miR-17-3p, hsa-miR-181a-3p, hsa-miR-181b-5p, hsa-miR-181c-3p, hsa-miR-181d-5p, hsa-miR-183-3p, hsa-miR-186-3p, hsa-miR-192-3p, hsa-miR-200b-3p, hsa-miR-200c-3p, hsa-miR-203a-3p, hsa-miR-205-3p, hsa-miR-206, hsa-miR-20a-3p, hsa-miR-20b-3p,
hsa-miR-2110, hsa-miR-2113, hsa-miR-2114-3p, hsa-miR-215-5p, hsa-miR-218-1-3p, hsa-miR-219a-5p, hsa-miR-223-3p, hsa-miR-224-3p, hsa-miR-25-3p, hsa-miR-26a-2-3p, hsa-miR-26b-3p, hsa-miR-27a-3p, hsa-miR-27b-3p, hsa-miR-302a-3p, hsa-miR-302b-3p, hsa-miR-302c-3p, hsa-miR-302d-3p, hsa-miR-302e, hsa-miR-3065-3p, hsa-miR-3118, hsa-miR-3120-3p, hsa-miR-3126-3p, hsa-miR-3132, hsa-miR-3136-5p, hsa-miR-3137,
hsa-miR-3141, hsa-miR-3150a-3p, hsa-miR-3156-5p, hsa-miR-3165, hsa-miR-3169, hsa-miR-3170, hsa-miR-3199, hsa-miR-328-3p, hsa-miR-329-3p, hsa-miR-330-3p, hsa-miR-340-3p, hsa-miR-345-5p, hsa-miR-346, hsa-miR-34a-3p, hsa-miR-362-3p, hsa-miR-370-3p, hsa-miR-371a-3p, hsa-miR-372-3p, hsa-miR-373-3p, hsa-miR-378a-3p, hsa-miR-378b, hsa-miR-378c, hsa-miR-378d, hsa-miR-378e, hsa-miR-378f,
hsa-miR-378h, hsa-miR-378i, hsa-miR-379-3p, hsa-miR-422a, hsa-miR-4252, hsa-miR-4260, hsa-miR-4262, hsa-miR-4268, hsa-miR-4271, hsa-miR-4277, hsa-miR-429, hsa-miR-432-3p, hsa-miR-4320, hsa-miR-4326, hsa-miR-4328, hsa-miR-452-3p, hsa-miR-455-3p, hsa-miR-488-3p, hsa-miR-491-3p, hsa-miR-493-5p, hsa-miR-495-3p, hsa-miR-499a-3p, hsa-miR-509-3-5p, hsa-miR-509-3p, hsa-miR-512-3p,
hsa-miR-513a-3p, hsa-miR-516b-3p, hsa-miR-518c-3p, hsa-miR-519d-3p, hsa-miR-520a-3p, hsa-miR-520b-3p, hsa-miR-520c-3p, hsa-miR-520d-3p, hsa-miR-520e-3p, hsa-miR-520f-3p, hsa-miR-526b-3p, hsa-miR-544b, hsa-miR-548a-5p, hsa-miR-548b-3p, hsa-miR-548c-3p, hsa-miR-548d-3p, hsa-miR-548h-5p, hsa-miR-548i, hsa-miR-548j-5p, hsa-miR-548k, hsa-miR-548l, hsa-miR-548n, hsa-miR-548t-5p, hsa-miR-548w, hsa-miR-552-3p,
hsa-miR-559, hsa-miR-5590-3p, hsa-miR-573, hsa-miR-578, hsa-miR-580-3p, hsa-miR-582-3p, hsa-miR-583, hsa-miR-592, hsa-miR-597-5p, hsa-miR-607, hsa-miR-613, hsa-miR-615-3p, hsa-miR-616-3p, hsa-miR-622, hsa-miR-623, hsa-miR-628-3p, hsa-miR-636, hsa-miR-642a-5p, hsa-miR-643, hsa-miR-651-5p, hsa-miR-668-3p, hsa-miR-670-3p, hsa-miR-675-3p, hsa-miR-7-1-3p, hsa-miR-7-2-3p,
hsa-miR-744-3p, hsa-miR-762, hsa-miR-770-5p, hsa-miR-885-3p, hsa-miR-888-3p, hsa-miR-890, hsa-miR-892a, hsa-miR-9-3p, hsa-miR-93-3p, hsa-miR-942-5p, hsa-miR-943
